fused teeth
Mus musculus, Mouse Genome Informatics, Mammalian Phenotype annotations of single-gene genotypes

union of two separately developing tooth germs typically leading to one less tooth than normal in the affected arch

Identifier: MP:0030472
Synonyms: fusion of teeth; joined teeth
Parent terms: is a abnormal tooth morphology
Child terms with annotated genes: fused molars (2); fused incisors (3)

Genes whose perturbation gives this phenotype (1):
- Sp6 (trans-acting transcription factor 6): Sp6<tm1.1Ibmm>/Sp6<tm1.1Ibmm> PMID:18297738

Further genes annotated to more specific terms (4):
Ehbp1l1 Prickle1 Sostdc1 Vax1
